KANSL1L
Homo sapiens, miEAA, NPInter precursor

microRNAs (7):
- hsa-mir-148a
- hsa-mir-30c-1
- hsa-mir-148b
- hsa-mir-216b
- hsa-mir-320a
- hsa-mir-191
- hsa-mir-150
